Set: Low Back Pain
Species: Homo sapiens
Database: Harmonizome dataset CTD Gene-Disease Associations
Description: An unpleasant sensation characterized by physical discomfort (such as pricking, throbbing, or aching) localized to the lower back. (Human Phenotype Ontology, HP_0003419)
Link: http://ctdbase.org/detail.go?type=disease&acc=MESH:D017116
Set type: disease
Association: gene-disease associations by manual literature curation
Measurement: association by literature curation

Genes (15):
- PLAT (plasminogen activator, tissue type)
- SPARC (secreted protein acidic and cysteine rich)
- SELL (selectin L)
- IL4 (interleukin 4)
- CCL3 (C-C motif chemokine ligand 3)
- IL6 (interleukin 6)
- POMC (proopiomelanocortin)
- IL10 (interleukin 10)
- TNF (tumor necrosis factor)
- PTGS2 (prostaglandin-endoperoxide synthase 2)
- CXCL8 (C-X-C motif chemokine ligand 8)
- CX3CL1 (C-X3-C motif chemokine ligand 1)
- UGT2B7 (UDP glucuronosyltransferase family 2 member B7)
- UGT1A10 (UDP glucuronosyltransferase family 1 member A10)
- HPGD (15-hydroxyprostaglandin dehydrogenase)
